Organism: Mus musculus
Source: Gene Ontology annotations
Aspect: cellular component
Evidence codes: IDA direct assay; IEA electronic annotation; ISO sequence orthology; ISS sequence or structural similarity

Genes annotated directly (8):
- Ankfy1 (ankyrin repeat and FYVE domain containing 1): located in, IEA; ISO
- Anxa2 (annexin A2): located in, ISO
- Appl1 (adaptor protein, phosphotyrosine interaction, PH domain and leucine zipper containing 1): located in, IDA PMID:27219021; IEA
- Appl2 (adaptor protein, phosphotyrosine interaction, PH domain and leucine zipper containing 2): located in, IDA PMID:27219021; IEA
- Carmil1 (capping protein regulator and myosin 1 linker 1): located in, ISS; IEA; ISO
- Carmil2 (capping protein regulator and myosin 1 linker 2): located in, ISS; ISO
- Clip1 (CAP-GLY domain containing linker protein 1): colocalizes with, ISS; ISO
- Mmp14 (matrix metallopeptidase 14 (membrane-inserted)): located in, IEA; ISO

GO term: macropinosome
A membrane-bounded, uncoated intracellular vesicle formed by the process of macropinocytosis.
Identifier: GO:0044354
Parent terms: is a pinosome
